IQCH-AS1
Homo sapiens, miEAA, NPInter precursor

microRNAs (5):
hsa-mir-148a, hsa-mir-137, hsa-mir-6766, hsa-mir-148b, hsa-mir-222
